# Abnormal Bile Secretion MP:0004772

Organism: Mus musculus
Source: Enrichr library MGI Mammalian Phenotype Level 4 2024
Set type: genes associated with a phenotype
Resource: http://www.informatics.jax.org/

Genes (12):
Cyp8b1, Abcb4, Scp2, Atp8b1, Stard10, Abcc2, Abcg5, Abcb11, Slc10a1, P2ry13, Pctp, Nr1h4
